Disease: Sorsby's fundus dystrophy
Species: Xenopus tropicalis
Database: Alliance of Genome Resources disease annotations
Description: A hereditary retinal dystrophy that is characterized by loss of central vision as a result of macular disease by the fourth to fifth decade and peripheral visual loss in late life, and that has material basis in autosomal dominant inheritance of heterozygous mutation in the TIMP metallopeptidase inhibitor 3 (TIMP3) gene on chromosome 22q12.
Identifier: DOID:0090114
Synonyms: Fundus Dystrophy, Pseudoinflammatory, of Sorsby; Macular Dystrophy, Hemorrhagic; SFD; Sorsby fundus dystrophy; TIMP3-RELATED CONDITION; TIMP3-RELATED DISORDERS
Parent terms: is a autosomal dominant disease; is a macular degeneration; is a hereditary retinal dystrophy
Evidence codes: IEA electronic annotation

Associated genes (1):
- timp3 (TIMP metallopeptidase inhibitor 3): implicated via orthology, IEA based on TIMP3 (Hsa), Timp3 (Mmu)
